Relations of Homo sapiens AGT in MSigDB transcription factor motif sets, through Pathway Commons

AGT has its expression controlled by ETS2; HNF1A; PAX4; STAT5B; TBP.